# X-linked cleft palate with or without ankyloglossia

Organism: Homo sapiens
Source: Alliance of Genome Resources disease annotations
Evidence codes: IAGP association of genotype and phenotype; IEA electronic annotation

A cleft palate that has material basis in mutation in the TBX22 gene on chromosome Xq21.

Associated genes (1):
- TBX22 (T-box transcription factor 22): implicated via orthology, IEA based on Tbx22 (Mmu) | implicated, IAGP

Identifier: DOID:0060613
Synonyms: CPX; X-linked cleft palate; X-linked cleft palate and ankyloglossia
Parent terms: is a X-linked monogenic disease; is a cleft palate
